# HA-E2F1_MCF-7_hg19_1

Organism: Homo sapiens
Source: Harmonizome dataset ENCODE Transcription Factor Binding Site Profiles
Set type: transcription factor binding site profile
Association: gene-transcription factor binding site profile associations by binding of transcription factor near transcription start site of gene in cell line
Measurement: transcription factor DNA-binding by ChIP-seq

Genes (2162):
ATG7, ATXN7L3B, CIART, ARIH2, ACAP2, COMMD3, ACADS, CORO7-PAM16, COQ6, FAM241B, CHRAC1, ABCC4, B3GNT4, COL1A1, BHLHE41, CAMTA1, CAPNS1, C1orf56, CBX6, CPSF4, C17orf75, CCDC85B, CATSPERE, ATRAID, ABI2,
ALG6, COL12A1, ANXA7, ATG16L1, AHCTF1, CTSF, DUSP5, ABCC3, AKAP8, CENPT, CFAP210, DLST, ASAH1, DSN1, AEBP2, CDCA7, COMMD2, CD302, AHI1, DOP1A, DIS3L, C17orf58, DCP1B, ADAM17, CYB561D1,
ARRDC2, CNR1, ANKS3, ASTE1, GET3, ATXN2L, CBX4, ABHD14A, CNPY3, CNPY4, CRCP, DNAAF2, CDHR2, DNAJC27-AS1, ATG4A, ANKRD18B, BKGD, ATP1B3, CCP110, CEP95, DIABLO, CNTD1, CLCN6, CCDC78, CHD4,
DISP1, AKAP5, CCNB1, CRYL1, CAMLG, ANKHD1, COG5, ANAPC4, CEP68, APRT, ARL2BP, ACLY, CEP57, ADAMTS9-AS2, APLP1, CARINH, CFAP299, AP3M1, CCDC38, CHN1, BET1, BIRC2, COA3, CCDC28A, DCUN1D3,
DRG1, CTPS1, PIERCE1, ATP5MF, CYB561D2, C22orf46P, ADAMTS15, DGCR6L, BLVRB, DRAXIN, CBX5, BRF1, DSTN, ALOX5, ALG5, CDK11B, CHST15, BCL2, LINC02875, BCKDHB, CTSC, ANAPC13, ADPRH, CTTN, DPAGT1,
ANKRD52, C6orf132, CCM2, CTSV, CDC37, ACYP2, DNAJA2, CHD3, DENR, DYNLL2, CDC7, APPL1, DNAJC10, CC2D2B, ARMC10, DYNC1LI1, CARNMT1, ASCC1, BAZ1B, DDRGK1, CEP57L1, ALYREF, EPCIP-AS1, ASXL1, SPINDOC,
BEND6, ADCK5, AKR1A1, CNTNAP2, FAM241A, CRACR2B, ATG5, DTYMK, ADH5, ARHGAP5, BABAM2, CSRP1, ANXA2, CBL, CELF4, ANAPC10, BAG5, B9D2, CEP41, DAG1, ABCF3, CLSTN1, ARHGEF37, BAX, DUSP6,
CISD1, CCNB2, COA1, ATP6V1C1, CALM1, COL2A1, ATP5MC2, ATP6V0E2, CSTF2T, C9orf43, ALG8, DECR1, DDX17, CD164, DIAPH3, DDX59, ARF1, ALKBH8, DHCR7, AP1S2, CKAP2L, CAPS2, ATP5MC3, CNTNAP5, ALKBH5,
DLX4, ACAD10, ACTL6A, ANKRD26, DLX2, ASPHD1, CDV3, AP3S1, CFLAR, ANAPC5, CENPU, ATXN7, DDX23, DPP7, CMTR1, BZW2, CHMP2B, C1orf159, ANKS1B, DTWD1, BMS1P4, CDC6, C18ORF21, CD109, CBX8,
DPYSL5, CIDECP1, MIA2, CSRP2, ANKRD36BP2, BLOC1S1-RDH5, CTH, DCXR, CFAP97, COX8A, ACTR1B, CYP1B1, CHPF, DEK, PJVK, CLCF1, CRELD1, CNOT10, ANXA11, CHD2, BRD3, ATOH8, COL18A1, CBLN3, ALDH1B1,
C1QTNF2, CCNH, CCDC40, ACACA, DGAT2, ARL16, ARHGAP44, CUTA, ARHGEF17, COA8, CACNA1D, CDCA5, BUB1B, DAPK2, CDKN2D, CTNNA1, AP4M1, ACP2, ALAS1, ATP5MJ, BCL7B, AGA, DGCR8, C3orf80, ANO2,
DDOST, ARL1, CCPG1, DIP2C, CHPF2, C7orf25, CPEB2, AHDC1, CEMP1, DNA2, ARL6IP6, CLASP1, CDK20, AP2A1, ADRB1, ARL5B, CENPQ, CLIC4, DPP9, CENPW, DHPS, C21orf91, B4GALT5, CKAP2, ATP2A3,
CEP19, DENND2C, CRADD, CUTC, ARPC1B, CEP290, CA12, DPP4, CTDP1, CEP152, BRD8, BCKDK, COQ3, C1orf35, DCPH1, ADIRF, ATP6V1B2, DHFR, CCAR1, CPEB3, ABHD5, ARPC4-TTLL3, C11orf65, CTPS2, ARHGAP21,
BMPR2, ATL2, DCUN1D5, AMZ2, ABCF2, ADAMTS14, RNF32-DT, ANKEF1, CREB3L4, ATP5IF1, AACS, ACTR5, CIT, DHX40, ASNSD1, CCNT1, DANCR, CCDC170, CCNI2, PGCKA1, DCLRE1C, ANKRD34A, CHDH, DUSP10, CDC27,
ATP5F1D, CAPN15, SLF1, AHNAK, C5orf24, DCBLD2, CLU, COX6B1, CDH1, BRPF1, CFL1P1, CBR4, CA8, CAPN7, RUSF1, CLASRP, AFG3L2, DLG2, AKAP13, CDIPT, CLCN5, DHODH, CRLS1, CS, CYP4F22,
ASB13, BANF1, DPY19L1, ALG2, CHAC2, DHRS11, CLOCK, CDKL2, CAD, BICDL1, DCTN5, ALKBH6, ANKRD13A, C1orf53, COX6A1, CFAP45, ATP5F1A, CAB39L, CRK, CFAP418, PEX39, B3GNT9, AHRR, ARL6IP4, ODAD1,
CCT4, DESI2, CREBL2, CXCL2, DHCR24, DDX43, DCPS, C20orf203, DNAAF3, CDK2, CYP46A1, CIB1, FAAP24, SLC49A4, DCAF12, COPG2, CDNF, ATXN2, ANK3, BLOC1S3, AAMDC, COCH, CTCF, CREG1, APMAP,
APP, TOP6BL, ATP8B2, DENND4A, CHCHD2, TMEM268, ATF2, C6orf120, DDIT4, CRYM, DCAF13, CLK2, CERS2, ADAT2, CD274, FAAP20, ALG12, B3GALT4, ARMC8, ARK2N, DLX1, APLN, APOOL, DEPDC1B, CRTC3,
ALG9, DUS3L, AP5M1, AAK1, ANKRD36B, DTD1, ARPC5, CERKL, AKAP11, CCT5, ASF1B, MOSMO, C2orf69, BIK, DNAJC5, CYP26A1, CCSER1, CCND3, BRAP, ATG9A, DIXDC1, RPP38-DT, CBR3, COQ10B, CELSR2,
GOLM2, CKS1B, AMPH, AFAP1L1, PRMT2IP, CYB5R5, DTX3L, ATXN10, CCNL1, DBR1, AFF1, ASH1L, C8G, DEDD2, DYNLT3, ATAD2B, DCLK2, ACP6, BCDIN3D, ACAT2, ATF7, ATAD2, ACIN1, ADGRV1, ARID3A,
CHEK1, AFTPH, C8orf82, DDX20, ABHD18, COPS7B, CDK1, CEBPA, CPOX, CENPA, AP4B1, BAG2, C19orf73, CAAP1, IFT38, APOM, ATF6B, DPH5, DUSP1, ATP5F1E, CORO1C, DTNBP1, CDH24, DNAJC15, CTDSP2,
DDX1, DNAJC3, DDX19A, ABTB2, CCDC51, DDX52, CATSPERD, C5orf22, ALDH1L2, CSGALNACT2, ANAPC7, DOT1L, CCDC71, DHRS13, ACTR6, DYNC1I2, PRXL2C, TRMO, DDX39A, CBLL1, CDK10, DVL2, ASAP2, DAAM1, CLASP2,
DDX41, BRCA2, ARFGAP3, AP1S3, ABCC2, BLOC1S6, BRAT1, CHST7, CTHRC1, AHCYL1, B9D1, SPRING1, BDP1, ATP5PF, DIP2A, DNAJC9-AS1, ANO10, C20orf144, DLX3, DSEL, CCNB1IP1, CZIB, BCAT2, DMTF1, CIRBP,
CABYR, CTBP2, DOK6, CLCC1, DHDH, GPAT4, COX20, AGL, CEBPZ, CELF1, ATP8A1, C12orf60, AARS1, ACADM, CALHM2, DICER1-AS1, AIFM2, CDKAL1, BAG1, DMPK, CHLSN, BCAS3, BRCA1, EPOP, AMD1,
CAHM, DCAF7, CASC2, DDX24, ALDH3B1, ALDH5A1, C2CD2L, ANXA4, DISC1, TRIR, CPSF2, ANKRD28, CASD1, CNST, AUH, BAP1, ANKRD9, ADAMTSL4, CDC25C, CCDC34, BAZ2A, CEP83, CPE, C4orf46, C7orf57,
CNOT6L, CASP8AP2, BRD9, DEF6, CCDC122, COX10, DHX30, AZI2, DCP2, BOC, CASK, CREB1, CEBPB, DYNLRB2, CALCR, COL4A3, DPY30, C3orf38, ARHGEF2, CNNM2, CCDC180, DPM1, CREB3L2, DLD, WHRN,
CCDC184, DNAJC9, BRK1, CPQ, COMMD1, AP3S2, CD46, ARL15, DNAH14, CNNM1, ALDOA, C2orf76, ADAR, CYP51A1, C9orf78, CHST10, AMER1, CD2BP2, CIMIP6, CSE1L, CORO7, CFAP298, DOK7, ABCD3, CCDC117,
ARG2, CYSTM1, CACNG4, CEP55, CSMD3, ASCC3, DBIL5P, C14orf119, BRMS1L, TEDC2, DNAJC30, CDC42EP2, ANLN, CDC26, C1orf198, MICOS13, CDR2, DCAF15, CRNDE, DIAPH1, ANXA5, FAAP100, ARHGAP11B, AMFR, AURKA,
CDKN2AIP, BBOF1, DENND6A, C6orf118, CDKN3, CUEDC2, ANKMY2, RLIG1, ANP32B, BRPF3, DNMBP, ARHGDIA, COG1, DYNC2LI1, CPPED1, ARHGAP26, DNAJC16, AKAP9, DSCAM-AS1, CCDC90B, CDK4, ARPC1A, DLGAP5, ARPC2, ASAP3,
ADCY1, ATP12A, ARFGEF2, TMEM250, CCT2, APBB3, DNAJC22, CIZ1, DEPDC1, DOCK5, DYNC1LI2, ABHD12, ADISSP, DNAJC1, DDAH1, ALS2, ADAMTSL5, CNOT1, ADRA2B, DPH7, ODAD3, DOLK, BCL6B, CREB3, CTSA,
CYBA, CMC1, DUSP16, ATAD3A, APEH, DPM2, CDC14A, C1orf115, ANKRD39, ABCE1, C2orf68, COX5B, CMC2, BMP2K, DLEU1, CENPM, CFDP1, BMAL1, ASXL2, HDIP1, DHRS1, APOC1, CUL1, ARHGAP10, APOO,
DOP1B, ARHGAP1, CDCA7L, CCDC6, BCAR1, CCDC88C, UTP25, CEBPD, ANG, CLN5, AFMID, BZW1, CLP1, CEP350, COIL, B3GNT5, CFL1, ASAP1, NOCT, CPT1A, AGK, AGGF1, BICD1, C11orf58, CDKN2A,
DDB1, DEGS1, ALG3, CIITA, ALDH4A1, CBX3P2, CSNK1E, CCDC97, BAZ1A, ABHD3, AMN1, B3GAT2, CEP63, BTBD6, VPS26C, CPLX2, ABT1, ARL6IP1, ABCA11P, BRI3BP, ARVCF, ANXA6, CPNE4, ARMH3, ADNP2,
ARFRP1, CFAP97D1, ABCA15P, DSP, CCDC18, COX17, ACP1, CARS2, CLSTN2, DDI2, CYP1A1, ARL8B, B4GALT1, BIRC6, CCDC74B, DAD1, FAM174C, ARHGAP11A, AHSA2P, COG4, CLDN7, C4orf33, CFAP36, CAV1, ABCB10,
COPS8, ATP6V1A, BTBD1, ANKFY1, ARL6, APBB1IP, CNIH4, CCDC88A, ADRB2, RMC1, AMZ2P1, ATXN1, ALCAM, CIC, B4GALNT1, AHCYL2, DSCC1, ARL5A, COPS3, ATG4D, DNMT1, DHRS4, CISD2, CHMP3, CABLES2,
ARMC1, AGAP1, ATP6V0E1, CTU2, MRNIP, DNAJB11, C2CD3, ARAF, ADGB, C1QBP, AGO1, CFAP43, ARMC6, CDC40, ARHGAP33, RIOX1, BAMBI, ARFIP1, DNAJC27, COX4I1, AGAP3, ACD, RIMOC1, CKAP5, SMIM29,
BTG2, ARPP19, COX5A, ARRDC3, BLMH, AMOTL2, ALDH9A1, CCDC12, CXCR4, SPOUT1, DEPDC4, CLNS1A, ACVR1, LY6S-AS1, CKLF-CMTM1, YJU2B, MCUB, ASPH, BLM, CUL3, CCND1, AASDH, CLMB, ADGRB3, CELSR1,
AFF4, BLOC1S2, CADM1, ADAMTSL3, CHTOP, DAZAP1, CTU1, CNDP2, CPNE1, LINC02908, CETN3, ARL4C, DNAJC21, CPSF3, ESS2, ATP2C2, DLG4, CCDC83, CCNYL1, CCNJ, AP5Z1, CENPC, CCDC134, SGF29, TEDC1,
CYP2S1, CCDC177, CCDC61, AQP11, C18orf54, ARHGAP12, DKKL1, DHRS12, COPS7A, ADARB1, C14orf93, CLHC1, CASP7, POLR1G, ATF5, ANAPC15, BLCAP, CNNM3, ARL4A, ARSD, DPM3, BCL9L, CDC23, ACADVL, DLX5,
ACOT7, BRCC3, CC2D1B, CENPI, CEP70, CELSR3, ATG13, AHCY, CHST11, DMXL1, ARHGEF26, DEPDC5, CCDC50, ABHD17C, CHKA, CBX3, DHFR2, ARRDC1-AS1, DHTKD1, DAGLB, COQ8A, CEP170B, DNM1L, C2CD2, BNIP2,
DNASE1L1, ATF7IP, ATAD5, CD99L2, DFFA, BTBD9, ARID4A, CLDND2, DUT, CAND1, CLPP, CHMP5, ASIC3, CHAF1A, ATIC, CTTNBP2, AP1G2, ACAD8, CHRNA5, ACBD5, ALG13, ACCS, CRH, COX18, CASKIN2,
BCS1L, ANKRD18A, DUSP4, ARV1, MAPDA, CCDC107, ANAPC11, CEP250, DNAJA3, CCDC9, AP1M2, DNM1, DECR2, ABHD14A-ACY1, CDC42SE2, CRTAP, CCDC62, DROSHA, CLPX, CCDC25, B3GAT3, MIR4453HG, ARL3, DCLRE1B, DCAF11,
B4GALT4, BARD1, DNAI1, DMC1, BOK-AS1, ATP1B1, YWHAH-AS1, BCAS1, C10orf95, ANKRD46, DNAJC14, CTSL, CTBP1, CCNK, CENPO, CDC123, ACTMAP, DPYD, CORO2A, AKR1E2, CDC42EP4, BCCIP, CCDC142, DCTPP1, ABHD14B,
C19orf47, CKLF, BSG, COX15, ZNG1C, AURKB, DOCK9, COMMD6, DOCK10, CAPZA1, B3GALNT1, DSCAML1, RTL10, BSDC1, ATPAF1, AIMP1, ANO8, COTL1, AGBL4, CCDC59, CORO2B, ABL1, CHERP, C20orf96, ARGLU1,
CLDN3, VPS35L, ARHGAP5-AS1, DUSP18, CLPSL2, WDCP, CD2AP, COQ10A, CPSF6, CREM, DDX31, ZNG1B, CMSS1, DPY19L2P2, CDS1, DDX11L2, DNAJB1, BNIP1, ACER2, ARID4B, API5, CD47, ATP5PD, FIMP1, DGCR6,
CSNK1G2, CCDC74A, ADGRL1, ATP13A2, ATP6V0D1, BLOC1S5, CDCA8, AP3M2, CTDNEP1, BSPRY, CEP295, ACOT13, CDK5, ANAPC2, BEND3, B3GNT1, ANKRA2, APH1A, CHSY1, DGKE, DIMT1, C5orf34, ARID3B, ACTN3, CDK19,
ARHGAP19-SLIT1, CHD7, ACTB, CHMP4A, CLPB, BLOC1S5-TXNDC5, DNAJC7, ACAA2, ABLIM2, ARF6, ARL13B, BOK, COG8, ANKIB1, METTL26, ATP5MG, CFAP119, ALKBH1, CLIP1, CBFB, DRAM1, BBC3, ADAMTS19, ANP32A, ATAD3B,
CCDC71L, AP3B2, DYNLT1, DNTTIP2, CA13, DHX57, CDK8, AKAP7, CA5BP1, DNAJC24, DDHD2, AARSD1, AAGAB, CLEC16A, ADI1, ACYP1, DEDD, DMRT2, IRX2-DT, BMPR1B, CDC45, C2orf42, AJUBA, BNIP3L, CYP4V2,
DNAJA1, ADAT1, AP1S1, BANP, ABCA17P, APPBP2, AMIGO2, DDIAS, CA14, ATG101, DUSP23, CD59, ANKRD36, APLF, DUSP12, DPP3, DHX33, ANKRD19P, WASHC3, DYNLL1, CAMKMT, BIVM, B3GALNT2, CANX, APAF1,
AGPAT5, ANKRD17, COL4A4, AP4E1, CENPH, CALCB, DOLPP1, DPP8, APEX1, CFAP276, TWNK, ANAPC16, ATG2A, CYTH2, CCDC138, DUSP2, ANGPTL5, ASB3, ADCY3, CCDC66, AK2, CCT6A2P, ADGRB2, DDX28, COMMD7,
DOCK7, DYM, CTNND2, AGTPBP1, ATG12, AIDA, ACOX3, C1GALT1, C11orf52, CPT2, DNMT3B, COMMD8, DNAJC19, AK3, COPE, HPF1, C1orf216, DENND3, UQCC4, DTL, CRIP2, ANKRD13C, COL5A1, CHAC1, CLUH,
CAPZB, CDK13, CITED2, AADAT, BIRC5, CCNF, DNAJC25-GNG10, CCDC148, DNAH6, DHX9, CHAF1B, BICD2, CHCHD3, AMIGO1, CAMK2N2, C6orf52, ANKRD54, DNAJB6, CYREN, CMTM3, DDX46, ANAPC1, ADAM9, ADPGK, BTAF1,
CCDC163, ARHGAP31, ANXA3, CLGN, ADCK1, ARID1A, ASL, DCUN1D4, CWC15, CLCN2, CCNP, CMBL, CYP20A1, AUNIP, HIKESHI, COBLL1, CEP135, DERL1, CDH3, AGTRAP, ATG16L2, ATP8B1, BTBD10, DERA, C1orf122,
CYCS, ATP13A1, CD83, ABHD2, C2orf15, ADPRM, CRELD2, CXXC1, ALKBH4, DNAJB5, CNEP1R1, CDK5RAP2, B4GALT7, CARD10, COPS4, CMYA5, C18orf32, ARMCX6, CHMP1A, ADAMTS17, CEP97, ARF4, ARHGAP19, ARRB2, BPHL,
DDIT3, CD9, ABHD6, ACTG1, ALKBH2, ANKRD33B, CPSF7, C1orf50, AOPEP, BMI1, ABHD11, B3GALT5-AS1, CLMP, C2CD5, ALDH16A1, C2orf72, AGTR1, CFAP68, CSRNP2, DCLRE1A, ATF6, DENND6B, INAVA, CWC27, C4orf36,
CNTLN, DCUN1D2, ARSK, CMTM8, C1GALT1C1, CDKN2C, ATMIN, AZIN1, CCDC93, ABCA3, AKAP10, CCN1, ASAH2B, DRAM2, CFAP52, CCDC15, ALDH6A1, CHCHD4, ATP6V0B, MIX23, COLGALT1, DNAJB9, CDK5R1, CEP170, DNAJC25,
ACTA2, ABCA5, COA7, BMAL2, DDX11, DRC1, AP2S1, ARHGEF3, CCNO, CPLANE1, CADPS2, BRWD1-AS1, DRG2, NICOL1, DCBLD1, C16orf95, CDCA3, CEP162, KYAT1, CACTIN, VPS50, CDKN1B, VMA22, CBS, ARFGAP2,
CCNI, DCAF17, AHNAK2, DIS3, DSE, ATP11B, CHM, CFAP20, CENPF, CCNT2, CCDC157, DCAF6, CYB561, DOCK8-AS1, ATP1A1-AS1, BTF3L4, ODR4, ANGEL1, CBX1, ALDH3A2, ATF7IP2, DNAH7, CRLF3, DOK1, DHX36,
DAP, MTRFR, AKAP1, DNAJC11, CMPK1, C1QL4, CRY1, BCL6, AGMAT, CTNNBIP1, CHD1L, CHEK2, CREG2, CDC20B, CDKN2B, DNAJB12, CCDC136, DHX29, BPNT1, CSTF3, ATG3, DDX39B, CSDE1, CCDC14, CYFIP1,
RIGI, GON7, ARIH1, AKT1S1, AP1M1, ARHGEF10L, CORO1A, BUD31, DGAT1, ATRNL1, ALG10B, ADAMTS1, AGPAT3, ADCY9, DRD1, CDIN1, CHCHD5, DERL2, CXXC5, DEXI, FIRRM, ASB16-AS1, DNAJC17, CYP2U1, B3GLCT,
DOCK8, DHX8, BARX2, DDX5, DEAF1, DARS1, C5orf63, CNOT11, RAB5IF, CLK4, AP2M1, ARF5, DTNA, DNAJC2, CMAS, DYNC2H1, ACO1, COL14A1, ARMH4, CACYBP, DIRAS2, CHCHD6, CUL4A, DIS3L2, CHMP4C,
DNAJB14, CPD, C8orf48, CFAP221, DENND1B, DDX6, FSAF1, CRTC2, COMMD3-BMI1, CAST, BTG1, ANKRD44, CLIC3, COQ2, CHTF8, C17orf100, ABRACL, DDX42, DMWD, B4GALNT2, C1orf174, AIMP2, C1D, ALG1, ABCB8,
CDK18, BCL2L1, CD58, LINC02913, ADGRG1, CLMN, COG2, C3orf70, KNL1, ATOH7, ABCC13, DDX3X, AKIRIN2, ABCB6, C1orf220, CLK1, BYSL, CRISPLD2, C3orf52, ADCK2, CCDC175, ADAMTS9, CYB561A3, CLDN4, AP5S1,
CENPS-CORT, DARS2, CEP126, ANKRD34B, DLEU2, ADAM22, ARAP1, CDC42BPA, CDK7, CD55, CEP15, CDC25B, CLTA, ATG10, ACBD6, ACAT1, MTRES1, CTBP1-DT, BACE2, INTS13, CEP85, ATG4C, C10orf88, ACTR1A, ANO6,
CBY1, DDX50, ACTN1, CIMIP2C, CDC20, BUD13, CFAP184, DBP, AARD, ARHGEF28, CACUL1, CSRNP1, ACY1, DAPK3, BET1L, DPY19L4, CDK17, CCDC24, ADSS2, ATP5MC1, AIF1L, BTD, CALM3, ABCA7, ADGRA3,
AK4, CHPT1, CHMP1B, BBS12, DIAPH2, CTDSP1, AATF, ATP6V1F, CACFD1, CEP89, ANKAR, BOP1, DDX49, CYLD, ARHGEF16, CERS6, C12orf57, ADPRS, ADIPOR1, QNG1, CCDC13, HDHD5-AS1, CNOT6, COMMD10, A2ML1,
CUL7, ADGRG6, CNPPD1, CATSPERG, COPS6, BORA, DTD2, DPYSL4, DUSP7, CAP2, ATP9B, C3orf18, ACOT4, CCDC171, ANKRD12, C1orf21, ACAD11, BARHL1, CHST3, DLAT, DMXL2, CDK11A, COMTD1, C1orf74, ATG4B,
ARNT, CFAP410, ANKZF1, CYBC1, INTS15, AMACR, BCAS4, ACAP3, ARHGAP22, AIRIM, DTNB, CKS2, DGKH, ATM, CENPS, CEP44, CENATAC, CRISPLD1, AGFG2, BCL2L11, CDC37L1, ANKRD16, CCDC47, CABLES1, CERT1,
NDUFAF8, CAMK2D, ATPAF2, CBLB, C11ORF48, CDAN1, DNAJC8, CSTB, ACSS1, DAB2, ADRM1, APOLD1, ARHGEF11, BACE1, CAP1, ALG10, ATP6V1H, DENND4B, CENPV, CEP192, CUX1, CLINT1, CCSAP, ANXA9, CDC42BPG,
DNAAF1, AEN, DHRS4-AS1, ASCL1, DUSP28, BRIX1, ASF1A, BRME1, DBNDD2, CLN3, ASH2L, DNASE2, BUB3, CCDC150, ARHGAP29, AKT2, CLTC, DLG1, DUS2, ARMC2, CCDC167, BRIP1, BIN1, ANKS1A, ACTRT3,
ANKRD27, ADORA1, DSG2, CFAP206, DPY19L2P3, CYP2R1, ANKRD31, ACTR2, CISH, AUP1, ARHGEF26-AS1, DPH6, ADGRF3, CTNNB1, AMOTL1, CD320, CYB5D2, ACVR2B, COA4, CEPT1, DNAH3, ARNT2, CDC25A, ABHD15, CTNS,
CYB5B, BBS4, ANKRD40, ARMC7, DVL1, COX14, CCDC146, CEP131, BMP6, ZFTRAF1, CNOT3, ALDH18A1, DPY19L3, DNPH1, ACAD9, CCAR2, CDCA2, BTBD8, ADIPOR2, AKR7A2, MACIR, ATF4, DDX18, DALRD3, CRTC1,
ACTN4, ATP5MF-PTCD1, BCL10, GPAT3, ANGEL2, DIDO1, CSTF1, BFAR, MIR1915HG, DKC1, ARMH1, AAMP, CT62, DDX21, CCNA2, CAPRIN2, CNOT7, AVEN, DCAKD, COQ4, SNHG32, BRAF, DDX56, CDKN2B-AS1, CRIPT,
CHUK, CHMP4B, APIP, APBB2, CLSPN, DCK, ARHGEF19, ANKRD10, HROB, ATP6V1D, DNAJC13, ERG28, CRKL, AP3B1, CALR, AMDHD1, ANKRD11, CLN6, CDK2AP2, DNTTIP1, DVL3, ASPSCR1, C8orf76, DCAF16, DHRS4L1,
CCDC126, CXorf38, DHX38, SLIRP-OT1, CYTH1, CCT7, BCL2L13, BMS1, CCDC7, BCLAF1, CASP6, AQR, ATL1, DOCK3, C6orf141, CARF, ATP2A2, NAXE, DDX55, ATP6V0C, DCDC1, DESI1, CCT6A, AK7, CAMSAP2,
CMPK2, DDB2, ADSL, BPTF, CRAT, CMC4, CENPL, ACOT9, DET1, CSPP1, BCAP29, CACTIN-AS1, DHX35, C22orf39, CPAP, UTP4, C6orf62, C15orf61, DR1, DMAC2L, DICER1, DENND5B, CENPB, CDKL1, CETN4P,
ADAM15, BTBD3, CNBP, SNHG28, CCDC127, BACC1, AGPAT1, CNOT2, CDS2, COMMD4, CNOT4, CLDND1, BROX, CAMK1, CPEB4, BCKDHA, PCOTH, ATL3, ATXN7L2, CENPK, CIRBP-AS1, MTNAP1, CTC1, CFAP77, ALDH7A1,
CANT1, DDX12P, ARID2, ABTB1, CLN8, CD82, BCL7C, CCT8, COBL, CNIH1, CNIH3, DCAF4, DNAJC4, DNAL1, CBR1, ATRIP, ATP1A1, COQ8B, BCL7A, DHX15, BCAS2, BOLA1, CWC22, CCDC85A, DBI,
ODAD2, CXorf58, ARPC4, B2M, CCDC82, CNNM4, ARFGEF3, CAPRIN1, DLL4, DCAF5, CYC1, ANKRD18DP, BAD, ABCG2, CFAP61, CIAO1, CDPF1, C11orf24, ATP6V1E1, NCBP3, C9orf163, CDC73, CYP24A1, DNM2, ANKHD1-EIF4EBP3,
DUS4L, APEX2, DHRS7, STMP1, APLP2, ATRX, CEBPG, BLOC1S1, CNP, CCDC39, ARHGEF39, CARHSP1, COX11, DNAH5, CLEC11A, ARMC9, ANKRD37, ABTB3, CCDC85C, CASP3, ABCC5, B4GALT6, LTAP1, CPNE2, C2CD4A,
BMF, CARD19, ARAP2, TMEM132E-DT, CDCA4, ZNG1E, DLG5, CCNE2, REX1BD, CFAP58, DORIP1, ALMS1, DMAC2, ABHD10, ADAM10, CNPY2, CBFA2T2, ARMC5, CDC5L, ANKRD20A8P, DPF1, CNKSR3, BOD1, C9orf72, BCL11B,
BIRC3, CAMKK2, CLDN23, BMPR1A, ASCL2, CYB5A, CYP27B1, FMC1, CGGBP1, COX19, ASB1, COQ7, ATP2A1, CSTF2, CPSF1, ACSL3, CTDSPL2, AVPI1, CYB5D1, CAPZA2, CFAP47, CREBZF, ABHD4, ADO, DXO,
CHD9, DYNLRB1, CLTB, CARS1, CROT, CNOT8, CDR2L, CC2D1A, CTNNAL1, DPH3, ANP32E, CEP78, ARMC3, ARSB, DNAAF8, CDK16, MEIOC, ACO2, ADAT3, DOCK1, DKK1, CIRSR, CENPN, BBIP1, BHLHE40,
CFAP20DC, DACH1, BTG3, FERRY3, CAGE1, DHDDS, AGO3, ADK, COL6A4P1, ANKRD13B, CDT1, CENPP, AIG1, KYAT3, BBS5, DOCK11, CCDC137, ASNS, CCNL2, CEP120, ANXA2R, ADNP, ATR, BBS2, C9orf40,
ATF1, AMOT, CTBS, CALM2, C19orf48P, CEACAM3, SELENOH, ARIH2OS, AP1AR, DAP3, DBF4, DIPK2A, ATP9A, CCNE1, CCSER2, CLCN7, AIP, B4GALT2, ATP6V0A2, ARPC5L, DCLK1, ARHGEF12, C21orf58, CDADC1, ANKRD49,
DAAM2, AIFM1, ABCB7, ATAD1, CABIN1, ATE1, CALU, ARHGAP24, C9orf50, C2CD4D, CGN, AXDND1, ACER3, INTS6L, CDK5RAP3, COLEC12, CLDN1, COL13A1, CEP76, AGBL3, CCDC68, ALAD, BRWD1, CCNG2, CASP2,
CDH7, CBX2, CSAD, CCT3, EMSY, CSNK1A1, CACNB3, CEP112, DUSP3, DONSON, ABI1, AGBL5
